# IFNL3

Organism: Homo sapiens
Source: Harmonizome dataset Pathway Commons Protein-Protein Interactions
Set type: interacting protein
Association: protein-protein associations from low-throughput or high-throughput protein-protein interaction data
Measurement: association by data aggregation

interferon, lambda 3. This gene encodes a cytokine distantly related to type I interferons and the IL-10 family. This gene, interleukin 28A (IL28A), and interleukin 29 (IL29) are three closely related cytokine genes that form a cytokine gene cluster on a chromosomal region mapped to 19q13. Expression of the cytokines encoded by the three genes can be induced by viral infection. All three cytokines have been shown to interact with a heterodimeric class II cytokine receptor that consists of interleukin 10 receptor, beta (IL10RB) and interleukin 28 receptor, alpha (IL28RA). [provided by RefSeq, Jul 2008] (NCBI Entrez Gene Database, 282617)

Genes (1):
- IL10RB (interleukin 10 receptor subunit beta)

Link: http://www.ncbi.nlm.nih.gov/gene/282617
